Organism: Homo sapiens
Source: Enrichr library ClinVar 2025
Set type: genes associated with a disease
Resource: https://www.ncbi.nlm.nih.gov/clinvar/

Genes (45):
AKAP9, AKT1, AMER1, AREL1, ATM, AXIN2, BLM, BRAF, BRCA2, BRIP1, BUB1B, CCND1, CHEK2, CTNNA1, CTNNB1, DCC, DCTN5, DLC1, EIF2B2, EP300, ERBB2, FANCI, FLCN, FLT4, GALNT12,
MLH1, MLH3, MSH2, MSH6, NRAS, PALB2, PIK3CA, PIK3R1, PKHD1, PMS2, POLD1, POLE, PROC, PTPRJ, RAD51D, SEMA4A, SMAD7, TGFBR2, TLR2, TP53

Gene set: COLORECTAL CANCER
